GO term: negative regulation of cardiocyte differentiation
Species: Bos taurus
Database: Gene Ontology annotations
Description: Any process that stops, prevents or reduces the frequency, rate or extent of cardiocyte differentiation.
Identifier: GO:1905208
Synonyms: down regulation of cardiac cell differentiation; down regulation of cardiocyte differentiation; down regulation of heart cell differentiation; down-regulation of cardiac cell differentiation; down-regulation of cardiocyte differentiation; down-regulation of heart cell differentiation
Parent terms: is a negative regulation of cell differentiation; is a negative regulation of multicellular organismal process; is a regulation of cardiocyte differentiation
Regulates: negatively regulates cardiocyte differentiation
Child terms with annotated genes: negative regulation of cardioblast differentiation (1); negative regulation of cardiac muscle cell differentiation (4)
Aspect: biological process
Evidence codes: IEA electronic annotation

Genes annotated directly (1):
- EGFR (epidermal growth factor receptor): involved in, IEA

Further genes annotated to more specific terms (5):
DLL1 FRS2 FZD7 PRICKLE1 DKK1
